RPL4B
Saccharomyces cerevisiae, YeastEnrichr library PPI Hubs BioGRID 2018

Set type: interaction partners of the named gene

Genes (88):
SRO9, RKR1, SDA1, SEN1, MTR4, NOP58, RSA3, NOP15, RRP15, NUG1, SKI3, NOC2, NRD1, YGR054W, PUF3, RLI1, NAF1, TOM1, KAP95, MNN11, GID7, LOC1, VID30, RPL18A, NOP7,
TMA108, LSM3, VID24, RPL16A, RQC1, REI1, SCP160, NAB3, NAT1, GIS2, HYP2, IXR1, SCD6, PUF6, SKI2, SBP1, RRP7, MNN10, TIF6, BUD21, MRT4, BMS1, VAM6, BCY1, RPN10,
DSN1, SSB2, ORC1, SPB4, RPL23A, TCB3, NSA1, PWP2, HMG2, TMA46, LSG1, CDC28, RLP7, CIC1, UBI4, PRE1, CRM1, SLS1, RPF2, MID1, RPN11, NSA2, CDC24, MNN9, ALB1,
ARX1, SLF1, NOG2, NAM7, NOP2, RIX1, NOG1, SAM50, HSP82, NOP12, RRP5, RPF1, DHH1
